caspase binding (GO:0089720)
Rattus norvegicus, miEAA, GO Annotations indirect mature

microRNAs (6):
- rno-miR-138-5p
- rno-miR-140-5p
- rno-miR-200a-3p
- rno-miR-34a-5p
- rno-miR-93-5p
- rno-miR-9a-5p
